Gene group: PROS class homeoboxes (PROX)
Species: Homo sapiens
Database: HGNC gene groups
Description: References: PMID:17963489.
Identifier: HGNC group 528
Parent terms: subgroup of Homeoboxes

Members (2):
- PROX1 (prospero homeobox 1)
- PROX2 (prospero homeobox 2)
